Organism: Homo sapiens
Source: miEAA, NPInter mature

microRNAs (1):
hsa-miR-370-3p

microRNA set: hsa circ 0026782
